Organism: Homo sapiens
Source: Enrichr library Rummagene transcription factors
Set type: gene sets mined from supplementary tables of open-access papers
Resource: https://rummagene.com/

Genes (33):
- MRPS18C (mitochondrial ribosomal protein S18C)
- XRCC2 (X-ray repair cross complementing 2)
- GDI1 (GDP dissociation inhibitor 1)
- NPR3 (natriuretic peptide receptor 3)
- SGIP1 (SH3GL interacting endocytic adaptor 1)
- NCKAP5L (NCK associated protein 5 like)
- CTSB (cathepsin B)
- SDHA (succinate dehydrogenase complex flavoprotein subunit A)
- FZD2 (frizzled class receptor 2)
- COL6A1 (collagen type VI alpha 1 chain)
- QRFPR (pyroglutamylated RFamide peptide receptor)
- MBTD1 (mbt domain containing 1)
- NHP2 (NHP2 ribonucleoprotein)
- TWIST1 (twist family bHLH transcription factor 1)
- MEIS3 (Meis homeobox 3)
- DLG4 (discs large MAGUK scaffold protein 4)
- ATXN3 (ataxin 3)
- IGFBP3 (insulin like growth factor binding protein 3)
- MRPS27 (mitochondrial ribosomal protein S27)
- ZNF148 (zinc finger protein 148)
- MEIS3P1 (Meis homeobox 3 pseudogene 1)
- SRSF8 (serine and arginine rich splicing factor 8)
- APIP (APAF1 interacting protein)
- HNRNPU (heterogeneous nuclear ribonucleoprotein U)
- ALPK2 (alpha kinase 2)
- LPP (LIM domain containing preferred translocation partner in lipoma)
- ARL16 (ARF like GTPase 16)
- SOX11 (SRY-box transcription factor 11)
- BRD3 (bromodomain containing 3)
- CMKLR2 (chemerin chemokine-like receptor 2)
- MEIS3P2 (Meis homeobox 3 pseudogene 2)
- KANK4 (KN motif and ankyrin repeat domains 4)
- TBL2 (transducin beta like 2)

Gene set: PMC10323888-MOL2-17-1356-s001.pdf-4-GLI3 GLI3
Study: PMC10323888
